Organism: Homo sapiens
Source: miEAA, miRWalk GO mature

microRNAs (31):
hsa-miR-124-3p hsa-miR-652-3p hsa-miR-375-3p hsa-miR-100-5p hsa-miR-26b-5p hsa-miR-137-3p hsa-miR-3934-5p hsa-miR-1908-5p hsa-miR-296-3p hsa-miR-16-5p hsa-let-7b-5p hsa-miR-128-3p hsa-miR-132-3p hsa-miR-101-3p hsa-miR-92a-3p hsa-miR-320a-3p hsa-miR-197-3p hsa-miR-181a-5p hsa-miR-21-5p hsa-miR-204-5p hsa-miR-17-5p hsa-miR-744-5p hsa-miR-215-5p hsa-let-7c-5p hsa-miR-335-5p
hsa-miR-143-3p hsa-miR-99b-3p hsa-miR-192-5p hsa-miR-99a-5p hsa-let-7a-5p hsa-miR-22-3p

microRNA set: GO0030728 ovulation
